# PMC3321808 F4

Organism: Homo sapiens
Source: Enrichr library PFOCR Pathways 2023
Set type: genes read from a pathway figure of a published paper
Resource: https://pfocr.wikipathways.org/

Genes (9):
- CKB (creatine kinase B)
- ELK1 (ETS transcription factor ELK1)
- LBP (lipopolysaccharide binding protein)
- SOCS3 (suppressor of cytokine signaling 3)
- SP1 (Sp1 transcription factor)
- STAT3 (signal transducer and activator of transcription 3)
- TNF (tumor necrosis factor)
- TRAF6 (TNF receptor associated factor 6)
- TYK2 (tyrosine kinase 2)

Study: PMC3321808
